Coxsackievirus A6 VP2 protein
Homo sapiens, Enrichr library Virus-Host PPI P-HIPSTer 2020

Set type: human proteins that interact, or are predicted to interact, with a virus or viral protein
Resource: http://phipster.org/

Genes (34):
- APP (amyloid beta precursor protein)
- ATM (ATM serine/threonine kinase)
- B2M (beta-2-microglobulin)
- C1S (complement C1s)
- C2 (complement C2)
- CD55 (CD55 molecule (Cromer blood group))
- CD8A (CD8 subunit alpha)
- CSMD3 (CUB and Sushi multiple domains 3)
- ELAVL1 (ELAV like RNA binding protein 1)
- EP300 (EP300 lysine acetyltransferase)
- FLNA (filamin A)
- FN1 (fibronectin 1)
- GRB2 (growth factor receptor bound protein 2)
- MASP2 (MBL associated serine protease 2)
- MDM2 (MDM2 proto-oncogene)
- MSN (moesin)
- NPM1 (nucleophosmin 1)
- PSMB1 (proteasome 20S subunit beta 1)
- SELP (selectin P)
- SEZ6L (seizure related 6 homolog like)
- SEZ6L2 (seizure related 6 homolog like 2)
- SFN (stratifin)
- SRC (SRC proto-oncogene, non-receptor tyrosine kinase)
- STAT1 (signal transducer and activator of transcription 1)
- STAT3 (signal transducer and activator of transcription 3)
- SUSD4 (sushi domain containing 4)
- TAPBP (TAP binding protein)
- VCAM1 (vascular cell adhesion molecule 1)
- YWHAB (tyrosine 3-monooxygenase/tryptophan 5-monooxygenase activation protein beta)
- YWHAE (tyrosine 3-monooxygenase/tryptophan 5-monooxygenase activation protein epsilon)
- YWHAG (tyrosine 3-monooxygenase/tryptophan 5-monooxygenase activation protein gamma)
- YWHAH (tyrosine 3-monooxygenase/tryptophan 5-monooxygenase activation protein eta)
- YWHAQ (tyrosine 3-monooxygenase/tryptophan 5-monooxygenase activation protein theta)
- YWHAZ (tyrosine 3-monooxygenase/tryptophan 5-monooxygenase activation protein zeta)
